GOBP_REGULATION_OF_OXIDATIVE_STRESS_INDUCED_INTRINSIC_APOPTOTIC_SIGNALING_PATHWAY
Mus musculus, MSigDB 2026.2.Mm, GO biological process

regulation of oxidative stress-induced intrinsic apoptotic signaling pathway

Exact source: GO:1902175

Members (45):
Adcy10, Akt1, Atf4, Bag5, Car3, Cpe, Ctnnb1, Fbxo7, Fbxw7, Fgf2, Fyn, Fzd1, Gata4, Gpx1, Hif1a, Hspb1, Hsph1, Il10, Mapk7, Mcl1, Mmp2, Nfe2l2, Nme5, Nol3, Nono,
Nox1, P4hb, Park7, Parp1, Pink1, Ppia, Prkn, Prnp, Prodh, Pycr1, Rack1, Sfpq, Sirt1, Sod1, Sod2, Trap1, Trem2, Ubqln1, Vnn1, Wnt1
